Organism: Homo sapiens
Source: Harmonizome dataset DisGeNET Gene-Disease Associations
Set type: disease
Association: gene-disease associations curated from genetic association studies
Measurement: genetic association by data aggregation from genome-wide association and other genetic association studies

Genes (54):
- ATR (ATR checkpoint kinase)
- CCL5 (C-C motif chemokine ligand 5)
- CD59 (CD59 molecule (CD59 blood group))
- CFTR (CF transmembrane conductance regulator)
- CRP (C-reactive protein)
- CSF2 (colony stimulating factor 2)
- CXCL8 (C-X-C motif chemokine ligand 8)
- EGFR (epidermal growth factor receptor)
- ELANE (elastase, neutrophil expressed)
- ELN (elastin)
- EPHB2 (EPH receptor B2)
- EPHX1 (epoxide hydrolase 1)
- ERN1 (endoplasmic reticulum to nucleus signaling 1)
- FLNA (filamin A)
- FOXJ1 (forkhead box J1)
- GABPA (GA binding protein transcription factor subunit alpha)
- GPT (glutamic--pyruvic transaminase)
- GYPA (glycophorin A (MNS blood group))
- GYPB (glycophorin B (MNS blood group))
- GYPE (glycophorin E (MNS blood group))
- HDAC11 (histone deacetylase 11)
- HDAC2 (histone deacetylase 2)
- HPGDS (hematopoietic prostaglandin D synthase)
- IFNA1 (interferon alpha 1)
- IFNA13 (interferon alpha 13)
- IL1RN (interleukin 1 receptor antagonist)
- IL4 (interleukin 4)
- IRF4 (interferon regulatory factor 4)
- KEAP1 (kelch like ECH associated protein 1)
- LTA (lymphotoxin alpha)
- MAPK1 (mitogen-activated protein kinase 1)
- MAPK8 (mitogen-activated protein kinase 8)
- MBL2 (mannose binding lectin 2)
- MUC5AC (mucin 5AC, oligomeric mucus/gel-forming)
- NFE2L2 (NFE2 like bZIP transcription factor 2)
- PDE4A (phosphodiesterase 4A)
- PLA2G6 (phospholipase A2 group VI)
- PLOD1 (procollagen-lysine,2-oxoglutarate 5-dioxygenase 1)
- POSTN (periostin)
- PTGDS (prostaglandin D2 synthase)
- RAB5A (RAB5A, member RAS oncogene family)
- RAG1 (recombination activating 1)
- RNF168 (ring finger protein 168)
- ROS1 (ROS proto-oncogene 1, receptor tyrosine kinase)
- SARS1 (seryl-tRNA synthetase 1)
- SARS2 (seryl-tRNA synthetase 2, mitochondrial)
- SGSM3 (small G protein signaling modulator 3)
- SPECC1 (sperm antigen with calponin homology and coiled-coil domains 1)
- TGFB1 (transforming growth factor beta 1)
- TNFRSF18 (TNF receptor superfamily member 18)
- TP53 (tumor protein p53)
- VEGFA (vascular endothelial growth factor A)
- XBP1 (X-box binding protein 1)
- XPC (XPC complex subunit, DNA damage recognition and repair factor)

Set: Bronchitis
A bronchial disease that is an inflammation of the bronchial tubes. It is caused by bacteria and viruses. The disease has_symptom cough with mucus, has_symptom shortness of breath, has_symptom low fever and has_symptom chest tightness. (Human Disease Ontology, DOID_6132)
Link: https://www.disgenet.org/browser/0/1/0/C0006277
